Organism: Homo sapiens
Source: Harmonizome dataset GeneSigDB Published Gene Signatures
Set type: PubMedID
Association: gene-PubMedID associations by PubMedID of publication reporting gene signature
Measurement: association by data aggregation

Genes (14):
CCND2, CCNE1, CCNF, CCNA2, CCNB2, MMP2, CCND3, CCNB1, DNMT1, FOXM1, AURKA, AURKB, HIP1, CCNE2

Gene set: 18668517-table2
Study: PMID:18668517
Link: http://genesigdb.org/genesigdb/signaturedetail.jsp?signatureId=18668517-table2
